GO term: heme A synthase activity
Species: Bos taurus
Database: Gene Ontology annotations
Description: Catalysis of the reaction: Fe(II)-heme o + 2 acceptor + H2O = Fe(II)-heme a + 2 acceptor-H2. The conversion of heme o to heme a occcurs by two successive hydroxylations of the methyl group at C8 using water as the oxygen source. The first hydroxylation forms heme i, the second hydroxylation results in an unstable dihydroxymethyl group, which spontaneously dehydrates, resulting in the formyl group of heme A.
Identifier: GO:0120547
Parent terms: is a oxidoreductase activity, acting on CH or CH2 groups
Aspect: molecular function
Evidence codes: IBA biological aspect of ancestor; IEA electronic annotation; ISS sequence or structural similarity

Genes annotated directly (1):
- COX15 (cytochrome c oxidase assembly homolog COX15): enables, IEA; ISS; IBA
